Organism: Caenorhabditis elegans
Source: WormEnrichr library GO Biological Process 2018
Set type: genes annotated to a Gene Ontology biological process

Genes (96):
- srh-174 (Serpentine Receptor, class H)
- srh-25 (Serpentine Receptor, class H)
- srh-301 (Serpentine Receptor, class H)
- sra-14 (G protein-coupled receptor)
- srh-186 (Serpentine Receptor, class H)
- srh-276 (Serpentine Receptor, class H)
- scd-2 (ALK tyrosine kinase receptor homolog scd-2)
- srh-185 (Serpentine Receptor, class H)
- srh-95 (Serpentine Receptor, class H)
- srh-289 (Serpentine Receptor, class H)
- srh-209 (Serpentine Receptor, class H)
- srb-18 (Serpentine receptor class beta-18)
- sra-12 (Serpentine receptor class alpha-12)
- srh-167 (Serpentine Receptor, class H)
- srh-203 (Serpentine Receptor, class H)
- srh-97 (Serpentine Receptor, class H)
- srh-177 (Serpentine Receptor, class H)
- srh-286 (Serpentine Receptor, class H)
- srh-199 (Serpentine Receptor, class H)
- srh-195 (Serpentine Receptor, class H)
- gpc-1 (Guanine nucleotide-binding protein subunit gamma)
- sra-13 (Serpentine receptor class alpha-13)
- srh-40 (Serpentine Receptor, class T)
- srh-171 (Serpentine Receptor, class H)
- srh-274 (Serpentine Receptor, class H)
- srh-180 (Serpentine Receptor, class H)
- tmc-1 (Transmembrane channel-like protein 1)
- srh-270 (Serpentine Receptor, class H)
- gcy-9 (Receptor-type guanylate cyclase gcy-9)
- srh-182 (Serpentine Receptor, class H)
- srh-296 (Serpentine Receptor, class H)
- srh-282 (Serpentine Receptor, class H)
- srh-169 (Serpentine Receptor, class H)
- sra-33 (Serpentine receptor class alpha-33)
- srh-98 (Serpentine Receptor, class H)
- srh-24 (Serpentine Receptor, class H)
- gsa-1 (Guanine nucleotide-binding protein G(s) subunit alpha)
- srh-193 (Serpentine Receptor, class H)
- sra-32 (Serpentine receptor class alpha-32)
- srh-275 (Serpentine Receptor, class H)
- srh-179 (Serpentine Receptor, class H)
- srh-281 (Serpentine Receptor, class H)
- srh-154 (Serpentine Receptor, class H)
- srh-308 (Serpentine Receptor, class H)
- sra-36 (G_PROTEIN_RECEP_F1_2 domain-containing protein)
- srh-194 (Serpentine Receptor, class H)
- srh-200 (Serpentine Receptor, class H)
- srh-291 (Serpentine Receptor, class H)
- srh-206 (Serpentine Receptor, class H)
- srh-300 (Serpentine Receptor, class H)
- srh-297 (Serpentine Receptor, class H)
- srh-288 (Serpentine Receptor, class H)
- srh-192 (Serpentine Receptor, class H)
- sra-11 (Serpentine receptor class alpha-11)
- srh-166 (Serpentine Receptor, class H)
- srh-170 (Serpentine Receptor, class H)
- srb-19 (G_PROTEIN_RECEP_F1_2 domain-containing protein)
- arl-13 (ADP-ribosylation factor-like protein 13B)
- srh-204 (Serpentine Receptor, class H)
- srh-187 (Serpentine Receptor, class T)
- srh-284 (Serpentine Receptor, class H)
- srh-201 (Serpentine Receptor, class H)
- kin-29 (Serine/threonine-protein kinase kin-29)
- srh-303 (Serpentine Receptor, class H)
- srh-283 (Serpentine Receptor, class H)
- srh-99 (Serpentine Receptor, class H)
- srh-298 (Serpentine Receptor, class H)
- srh-172 (Serpentine Receptor, class H)
- sra-10 (Serpentine receptor class alpha-10)
- srh-295 (Serpentine Receptor, class H)
- srh-290 (Serpentine Receptor, class H)
- srh-299 (Serpentine Receptor, class H)
- tax-4 (Cyclic nucleotide-gated channel)
- gcy-28 (Receptor-type guanylate cyclase gcy-28)
- srh-181 (Serpentine Receptor, class H)
- osm-9 (Ion transport domain-containing protein)
- srh-279 (Serpentine Receptor, class H)
- srh-39 (Serpentine Receptor, class H)
- srh-184 (Serpentine Receptor, class H)
- srh-190 (Serpentine Receptor, class H)
- srh-272 (Serpentine Receptor, class H)
- srh-304 (Serpentine Receptor, class H)
- sra-35 (Serpentine Receptor, class T)
- srh-277 (Serpentine Receptor, class H)
- srh-207 (Serpentine Receptor, class H)
- srh-271 (Serpentine Receptor, class H)
- srh-173 (G protein-coupled receptor;Serpentine Receptor, class H)
- sra-34 (Serpentine receptor class alpha-34)
- srh-159 (Serpentine Receptor, class H)
- srh-293 (Serpentine Receptor, class H)
- srh-287 (Serpentine Receptor, class H)
- srh-178 (Serpentine Receptor, class H)
- Y105C5B.8 (G protein-coupled receptor)
- srh-208 (Serpentine Receptor, class H)
- srh-183 (Serpentine Receptor, class H)
- srh-292 (Serpentine Receptor, class H)

Gene list: sensory perception of chemical stimulus (GO:0007606)
